Organism: Saccharomyces cerevisiae S288C
Source: Saccharomyces Genome Database phenotype annotations (part 1 of 3)

Genes whose perturbation gives this phenotype (996):
- YER097W: null, homozygous diploid, competitive growth, high sensitivity, both relative fitness ratios below 0.88 PMID:12149442
- RPL25 (60S ribosomal protein uL23 RPL25): reduction of function, large-scale survey, mutant allele is a precise deletion of the intron PMID:22000012
- SSN8 (cyclin-dependent protein serine/threonine kinase regulator SSN8): null, systematic mutation set PMID:21978764
- KRS1: reduction of function, systematic mutation set PMID:21978764
- SPC24: reduction of function, systematic mutation set PMID:21978764
- REV1 (deoxycytidyl transferase): null, homozygous diploid, competitive growth, moderate sensitivity, one relative fitness ratio below 0.88 PMID:12149442; reduction of function, classical genetics PMID:20159559; null, systematic mutation set PMID:21978764
- GPI14: reduction of function, systematic mutation set PMID:21978764
- CBF2: reduction of function, systematic mutation set PMID:21978764
- REV3: null, systematic mutation set PMID:12482937; null, homozygous diploid, competitive growth, weak sensitivity, one relative fitness ratio below 0.92 PMID:12149442; null, classical genetics PMID:17698580; 1 more
- HVG1: null, homozygous diploid, competitive growth, weak sensitivity, one relative fitness ratio below 0.92 PMID:12149442
- RFC5: reduction of function, systematic mutation set PMID:21978764
- MKK1: null, systematic mutation set PMID:21179023
- KRE9: reduction of function, systematic mutation set PMID:21978764
- FPS1: null, homozygous diploid, competitive growth, weak sensitivity, one relative fitness ratio below 0.92 PMID:12149442
- ESS1: conditional, classical genetics, permissive temperature (30°C), MMS sensitive; similar results with ess1-A144T PMID:16410768
- TOP3: null, systematic mutation set PMID:12482937; null, systematic mutation set PMID:21179023; null, systematic mutation set PMID:21978764
- YLR076C: reduction of function, systematic mutation set PMID:21978764
- POL31: conditional, classical genetics PMID:7567461
- AVO1: reduction of function, systematic mutation set PMID:21978764
- RAM2: reduction of function, systematic mutation set PMID:21978764
- TOA1: reduction of function, systematic mutation set PMID:21978764
- NAT3: null, systematic mutation set PMID:12482937; null, classical genetics PMID:23403232; reduction of function, classical genetics PMID:23403232; 2 more
- TDP1: null, homozygous diploid, competitive growth, moderate sensitivity, one relative fitness ratio below 0.88 PMID:12149442; overexpression, classical genetics PMID:27551064
- YDR250C: null, systematic mutation set PMID:21978764
- SNT1: null, homozygous diploid, competitive growth PMID:16738548; null, systematic mutation set PMID:21179023
- SNR54: null, classical genetics, measured during exponential growth PMID:18256246
- ATG2: null, systematic mutation set PMID:21978764
- CSL4: reduction of function, systematic mutation set PMID:21978764
- ISM1: null, homozygous diploid, competitive growth, high sensitivity, both relative fitness ratios below 0.88 PMID:12149442
- GLN4: reduction of function, systematic mutation set PMID:21978764
- SGS1: null, systematic mutation set PMID:12482937; null, classical genetics PMID:17094803; null, classical genetics PMID:17765020; 4 more
- HPR1: null, systematic mutation set PMID:12482937
- GTA1: null, systematic mutation set PMID:21179023
- EAF3: null, classical genetics PMID:20190278; null, systematic mutation set PMID:21179023; null, classical genetics PMID:34694912
- EIS1: null, homozygous diploid, competitive growth PMID:16738548
- PIG1 (protein phosphatase regulator PIG1): null, systematic mutation set PMID:21179023
- SRB2: null, systematic mutation set PMID:12482937
- SST2: null, systematic mutation set PMID:21978764
- ERG20: reduction of function, systematic mutation set PMID:21978764
- ALG2: reduction of function, systematic mutation set PMID:21978764; reduction of function, systematic mutation set PMID:23390603
- SOD1: null, systematic mutation set PMID:12482937; null, systematic mutation set PMID:21978764
- CLN2: null, systematic mutation set PMID:21978764
- ARH1: reduction of function, systematic mutation set PMID:21978764
- CYC3: null, systematic mutation set PMID:21978764
- SFH1: reduction of function, systematic mutation set PMID:21978764
- TFA2: reduction of function, systematic mutation set PMID:21978764
- YME1: null, systematic mutation set PMID:21978764
- MED1: null, systematic mutation set PMID:12482937; null, systematic mutation set PMID:21179023; null, systematic mutation set PMID:21978764
- OLE1: reduction of function, systematic mutation set PMID:21978764
- BNI4: null, homozygous diploid, competitive growth, weak sensitivity, one relative fitness ratio below 0.92 PMID:12149442
- SIS2 (phosphopantothenoylcysteine decarboxylase complex subunit SIS2): null, homozygous diploid, competitive growth PMID:16738548
- TRM9: null, classical genetics PMID:18082610
- HEM25: null, systematic mutation set PMID:21978764
- BCK1 (mitogen-activated protein kinase kinase kinase BCK1): null, homozygous diploid, competitive growth PMID:16738548; null, classical genetics PMID:23586741
- YJR018W: null, systematic mutation set PMID:21978764
- COX7: null, homozygous diploid, competitive growth, high sensitivity, both relative fitness ratios below 0.88 PMID:12149442
- REG1: null, systematic mutation set PMID:21978764
- VPS69: null, homozygous diploid, competitive growth PMID:16738548
- MMS21: reduction of function, classical genetics PMID:195865; conditional, classical genetics, permissive temperature (30°C) PMID:17923688; reduction of function, classical genetics PMID:18437386; 2 more
- YDL118W: null, systematic mutation set PMID:21978764
- CWC24: reduction of function, systematic mutation set PMID:21978764
- YGK1: null, homozygous diploid, competitive growth PMID:16738548
- SLN1: reduction of function, systematic mutation set PMID:21978764
- HHY1: null, systematic mutation set PMID:21978764
- ILS1: reduction of function, systematic mutation set PMID:21978764
- SLT2 (mitogen-activated serine/threonine-protein kinase SLT2): null, homozygous diploid, competitive growth PMID:16738548; null, homozygous diploid, competitive growth, moderate sensitivity, one relative fitness ratio below 0.88 PMID:12149442; null, systematic mutation set PMID:21179023
- MMS4: reduction of function, classical genetics PMID:195865; null, systematic mutation set PMID:12482937; null, homozygous diploid, competitive growth, growth for 5 generations PMID:16121259; 3 more
- RPD3: null, heterozygous diploid, systematic mutation set PMID:14718172; null, classical genetics PMID:21368826; null, classical genetics PMID:26218133
- LSM8 (U4/U6-U5 snRNP complex subunit LSM8): reduction of function, systematic mutation set PMID:21978764
- YDR433W: null, systematic mutation set PMID:12482937
- NTO1: null, systematic mutation set PMID:21179023; null, systematic mutation set PMID:21978764
- FUS3: null, systematic mutation set PMID:21179023
- RAD57: null, systematic mutation set PMID:12482937; null, systematic mutation set PMID:21179023; null, systematic mutation set PMID:21978764; 1 more
- PPH3: null, homozygous diploid, competitive growth PMID:16738548; null, homozygous diploid, competitive growth, moderate sensitivity, one relative fitness ratio below 0.88 PMID:12149442; null, classical genetics PMID:17517611; 2 more
- UAF30: null, systematic mutation set PMID:21978764
- SML1: overexpression, classical genetics PMID:9774971
- SIN3: null, heterozygous diploid, systematic mutation set PMID:14718172; null, classical genetics PMID:20190278
- PRS3: null, systematic mutation set PMID:15469827
- YDR124W: null, homozygous diploid, competitive growth PMID:16738548
- SFM1: null, heterozygous diploid, systematic mutation set PMID:14718172
- MLP1: null, systematic mutation set PMID:21978764
- SPC29: reduction of function, systematic mutation set PMID:21978764
- ATP1: null, systematic mutation set PMID:21978764
- ELA1 (elongin A): null, homozygous diploid, competitive growth, moderate sensitivity, one relative fitness ratio below 0.88 PMID:12149442
- HHF1: reduction of function, classical genetics PMID:25897129; reduction of function, classical genetics PMID:33526454
- HTA1: reduction of function, classical genetics PMID:25897129
- MRPL33: null, homozygous diploid, competitive growth, moderate sensitivity, one relative fitness ratio below 0.88 PMID:12149442
- VPS13 (membrane morphogenesis protein VPS13): null, homozygous diploid, competitive growth PMID:16738548
- CPR6: null, systematic mutation set PMID:21179023
- MDM12: null, systematic mutation set PMID:21978764
- ARP5: null, classical genetics PMID:20190278
- AIM34: null, systematic mutation set PMID:21978764
- GET3: null, systematic mutation set PMID:21179023
- DLD2: null, systematic mutation set PMID:21978764
- PEX9: null, homozygous diploid, competitive growth, weak sensitivity, one relative fitness ratio below 0.92 PMID:12149442
- SPC2: null, systematic mutation set PMID:21179023
- SDS22: reduction of function, systematic mutation set PMID:21978764
- UBP6: null, systematic mutation set PMID:12482937; null, homozygous diploid, competitive growth PMID:16738548; null, systematic mutation set PMID:21179023
- XYL2: null, heterozygous diploid, systematic mutation set PMID:14718172
- RAD61: null, systematic mutation set PMID:21179023; null, systematic mutation set PMID:21978764
- SRB5: null, systematic mutation set PMID:12482937
- CRS1: reduction of function, systematic mutation set PMID:21978764
- RCY1: null, homozygous diploid, competitive growth PMID:16738548; null, systematic mutation set PMID:21978764
- SHS1: null, homozygous diploid, competitive growth PMID:16738548
- SCY1: null, heterozygous diploid, systematic mutation set PMID:14718172
- SGF11: null, homozygous diploid, competitive growth, weak sensitivity, one relative fitness ratio below 0.92 PMID:12149442; null, systematic mutation set PMID:21179023
- IRR1: reduction of function, heterozygous diploid PMID:18617290
- RPL34A: null, homozygous diploid, competitive growth, moderate sensitivity, one relative fitness ratio below 0.88 PMID:12149442
- CTR1: null, homozygous diploid, competitive growth, moderate sensitivity, one relative fitness ratio below 0.88 PMID:12149442; null, classical genetics, improved growth on MMS with 100 uM copper supplementation PMID:23959798
- SAC1: null, systematic mutation set PMID:15469827; null, systematic mutation set PMID:21978764
- VPS36: null, systematic mutation set PMID:12482937; null, homozygous diploid, competitive growth, weak sensitivity, one relative fitness ratio below 0.92 PMID:12149442
- AIM4 (Aim4p): null, systematic mutation set PMID:15469827
- RPR2 (ribonuclease P protein subunit RPR2): reduction of function, systematic mutation set PMID:21978764
- SLA1: null, systematic mutation set PMID:21179023
- MSN1 (Msn1p): null, classical genetics PMID:20472512
- YGR259C: null, heterozygous diploid, systematic mutation set PMID:14718172
- UBC13: null, systematic mutation set PMID:12482937; null, classical genetics PMID:20472512; null, systematic mutation set PMID:21179023; 1 more
- EMP24: null, systematic mutation set PMID:21978764
- MOT2: null, systematic mutation set PMID:21978764
- SWC5: null, systematic mutation set PMID:12482937; null, homozygous diploid, competitive growth PMID:16738548; null, systematic mutation set PMID:21179023; 1 more
- MRN1: null, homozygous diploid, competitive growth, weak sensitivity, one relative fitness ratio below 0.92 PMID:12149442
- RNR4: null, systematic mutation set PMID:21978764
- GEP4: null, systematic mutation set PMID:21978764
- TPO2: null, homozygous diploid, competitive growth, moderate sensitivity, one relative fitness ratio below 0.88 PMID:12149442
- MKS1 (Mks1p): null, systematic mutation set PMID:21179023
- BUD8: null, systematic mutation set PMID:21179023
- UTP20: reduction of function, systematic mutation set PMID:21978764
- NNF2: null, systematic mutation set PMID:21179023
- CSF1: null, systematic mutation set PMID:21978764
- YAK1 (serine/threonine protein kinase YAK1): null, systematic mutation set PMID:21978764
- GPN2: conditional, classical genetics, permissive temperature (25°C), increased susceptibility to genotoxic agent MMS PMID:39642114
- SUA5: reduction of function, systematic mutation set PMID:21978764
- GPI15 (phosphatidylinositol N-acetylglucosaminyltransferase GPI15): reduction of function, systematic mutation set PMID:21978764
- RAD17: null, classical genetics PMID:9303323; null, systematic mutation set PMID:12482937; null, homozygous diploid, competitive growth, moderate sensitivity, one relative fitness ratio below 0.88 PMID:12149442; 3 more
- DNA2: unspecified, classical genetics PMID:16537895; reduction of function, systematic mutation set PMID:23390603; overexpression, classical genetics PMID:27585847; 1 more
- BEM2: null, systematic mutation set PMID:21179023
- ERG2 (C-8 sterol isomerase ERG2): null, systematic mutation set PMID:21978764
- ACP1: reduction of function, systematic mutation set PMID:21978764
- FES1: null, systematic mutation set PMID:15469827
- MTC6: null, systematic mutation set PMID:21179023; null, systematic mutation set PMID:21978764
- URA2: null, heterozygous diploid, systematic mutation set PMID:14718172
- IES4: activation, classical genetics PMID:17693258
- KCS1: null, systematic mutation set PMID:21978764
- SPN1: reduction of function, systematic mutation set PMID:21978764
- FPK1: null, systematic mutation set PMID:21179023
- YJL015C: reduction of function, systematic mutation set PMID:21978764
- CTR86 (Ctr86p): reduction of function, systematic mutation set PMID:21978764
- MCM7 (DNA replication licensing factor MCM7): reduction of function, systematic mutation set PMID:21978764; conditional, systematic mutation set PMID:23390603
- RNH201: null, systematic mutation set PMID:21179023
- SAH1: reduction of function, systematic mutation set PMID:21978764
- ATP5 (F1F0 ATP synthase subunit 5): null, systematic mutation set PMID:21978764
- TRM7: null, systematic mutation set PMID:21179023
- AMA1: null, heterozygous diploid, systematic mutation set PMID:14718172
- GCN20: null, systematic mutation set PMID:21179023
- PTH4: null, homozygous diploid, competitive growth PMID:16738548
- TPK2: null, heterozygous diploid, systematic mutation set PMID:14718172
- SPT4: reduction of function, classical genetics PMID:6329902; null, systematic mutation set PMID:12482937; null, classical genetics PMID:23167605
- SRO9: null, classical genetics PMID:33797855
- GID12: null, systematic mutation set PMID:21978764
- VPR1: null, systematic mutation set PMID:21978764
- DPB11: conditional, classical genetics, cell cycle arrest in G2/M PMID:16840526
- DSL1: conditional, systematic mutation set PMID:23390603
- SKI8: null, systematic mutation set PMID:21179023
- RIM20: null, systematic mutation set PMID:12482937; null, systematic mutation set PMID:21179023
- LST4: null, homozygous diploid, competitive growth PMID:16738548; null, homozygous diploid, competitive growth, moderate sensitivity, one relative fitness ratio below 0.88 PMID:12149442
- TRS65 (Trs65p): null, homozygous diploid, competitive growth, moderate sensitivity, one relative fitness ratio below 0.88 PMID:12149442
- CAC2: null, systematic mutation set PMID:12482937; null, classical genetics PMID:16143623; null, systematic mutation set PMID:21978764
- RNA15: reduction of function, systematic mutation set PMID:21978764
- HSP82: overexpression, classical genetics PMID:27307581; reduction of function, classical genetics PMID:38705392
- EDC1: null, heterozygous diploid, systematic mutation set PMID:14718172
- DBR1: null, systematic mutation set PMID:21179023
- CDC33: reduction of function, systematic mutation set PMID:21978764
- MCM22: null, systematic mutation set PMID:21179023
- ARO1: null, systematic mutation set PMID:12482937; null, systematic mutation set PMID:21179023; null, systematic mutation set PMID:21978764
- YBL065W: null, homozygous diploid, competitive growth, weak sensitivity, one relative fitness ratio below 0.92 PMID:12149442
- TOM40: null, heterozygous diploid, systematic mutation set PMID:14718172; reduction of function, systematic mutation set PMID:21978764
- KEX2: null, systematic mutation set PMID:21978764
- CDC20: reduction of function, systematic mutation set PMID:21978764
- CLB2: null, systematic mutation set PMID:21179023; null, classical genetics PMID:25771727
- TFB1: reduction of function, systematic mutation set PMID:21978764
- FUN30 (DNA-dependent ATPase FUN30): null, systematic mutation set PMID:21179023
- RET2: reduction of function, systematic mutation set PMID:21978764
- SPB4: reduction of function, systematic mutation set PMID:21978764
- SSL1: reduction of function, classical genetics PMID:15837426; reduction of function, systematic mutation set PMID:21978764
- PPH21 (phosphoprotein phosphatase 2A catalytic subunit PPH21): null, systematic mutation set PMID:21179023
- NIS1: null, systematic mutation set PMID:21978764
- YTH1: null, heterozygous diploid, systematic mutation set PMID:14718172
- SPO7: null, homozygous diploid, competitive growth, weak sensitivity, one relative fitness ratio below 0.92 PMID:12149442
- MGS1: overexpression, classical genetics PMID:11459965
- FIR1: null, systematic mutation set PMID:21179023
- BDF1: null, classical genetics, decrease in survival from 34% in wt to 18% in the null mutant PMID:7791775; null, systematic mutation set PMID:12482937; null, classical genetics, hypersensitive, with decreased survival rate upon transient treatment with 0.1% PMID:34056863; 2 more
- CCT2: reduction of function, systematic mutation set PMID:21978764
- ARA1: null, homozygous diploid, competitive growth PMID:16738548
- RAD55: null, systematic mutation set PMID:12482937; null, homozygous diploid, competitive growth, growth for 5 generations PMID:16121259; null, homozygous diploid, competitive growth PMID:16738548; 10 more
- HST3: null, systematic mutation set PMID:21179023
- YPL108W: null, heterozygous diploid, systematic mutation set PMID:14718172
- CCR4: null, homozygous diploid, competitive growth PMID:16738548
- TKL1: null, systematic mutation set PMID:21978764
- RPC11: reduction of function, systematic mutation set PMID:21978764
- YCK3: null, systematic mutation set PMID:12482937
- MAY24: null, homozygous diploid, competitive growth, moderate sensitivity, one relative fitness ratio below 0.88 PMID:12149442; null, systematic mutation set PMID:21978764
- LEU4: null, systematic mutation set PMID:21978764
- EPL1: reduction of function, classical genetics PMID:12782659; reduction of function, systematic mutation set PMID:21978764
- YGR153W: null, homozygous diploid, competitive growth, moderate sensitivity, one relative fitness ratio below 0.88 PMID:12149442
- BDF2 (Bdf2p): null, homozygous diploid, competitive growth PMID:16738548
- RPB3: reduction of function, systematic mutation set PMID:21978764
- DOM34: null, systematic mutation set PMID:21978764
- PRP43: reduction of function, systematic mutation set PMID:21978764
- CEM1: null, homozygous diploid, competitive growth, moderate sensitivity, one relative fitness ratio below 0.88 PMID:12149442
- YDR338C: null, homozygous diploid, competitive growth, moderate sensitivity, one relative fitness ratio below 0.88 PMID:12149442
- CKA1: null, systematic mutation set PMID:21179023
- DUN1: null, classical genetics PMID:12684380; null, systematic mutation set PMID:12482937; null, heterozygous diploid PMID:18245329; 1 more
- EAF5: null, classical genetics PMID:34694912
- SQT1: reduction of function, systematic mutation set PMID:21978764
- NUT1: null, classical genetics PMID:19057509
- BRE1: null, systematic mutation set PMID:21978764; null, classical genetics PMID:36912886; reduction of function, classical genetics, sensitivity to replication stress and DNA damaging agents; similar results with other Rad6p interact PMID:36912886
- SNN1: null, systematic mutation set PMID:21978764
- MCM21: null, heterozygous diploid PMID:18245329; null, systematic mutation set PMID:21179023
- YEL045C: null, systematic mutation set PMID:12482937; null, heterozygous diploid, systematic mutation set PMID:14718172
- SPT10 (Spt10p): null, classical genetics, sensitivity; 2-fold increase PMID:17078097
- PRP4: reduction of function, systematic mutation set PMID:21978764
- SLM5: null, systematic mutation set PMID:21978764
- HTB1: unspecified, classical genetics PMID:19255247
- SDA1: reduction of function, systematic mutation set PMID:21978764
- POP8: reduction of function, systematic mutation set PMID:21978764
- RPS9B (40S ribosomal protein uS4 RPS9B): null, systematic mutation set PMID:21978764
- PCD1: null, homozygous diploid, competitive growth, weak sensitivity, one relative fitness ratio below 0.92 PMID:12149442
- TAF6 (TATA-binding protein-associated factor TAF6): conditional, systematic mutation set PMID:23390603
- MAG1: null, classical genetics PMID:9506896; reduction of function, classical genetics PMID:195865; null, systematic mutation set PMID:12482937; 6 more
- YGL069C: reduction of function, systematic mutation set PMID:21978764
- APP1: null, systematic mutation set PMID:21978764
- RSA1: null, systematic mutation set PMID:21978764
- PTH1: null, homozygous diploid, competitive growth, weak sensitivity, one relative fitness ratio below 0.92 PMID:12149442
- MRE11: null, systematic mutation set PMID:12482937; null, classical genetics PMID:16143598; reduction of function, classical genetics, Alanine substitution at this position conferred greater sensitivity than asparagine substitution at  PMID:16143598; 4 more
- WHI4 (Whi4p): null, systematic mutation set PMID:21179023
- RAP1: reduction of function, systematic mutation set PMID:21978764
- UBI4: null, homozygous diploid, competitive growth PMID:16738548; null, homozygous diploid, competitive growth, weak sensitivity, one relative fitness ratio below 0.92 PMID:12149442
- TIF35 (translation initiation factor eIF3 core subunit g): reduction of function, systematic mutation set PMID:21978764
- END3: null, homozygous diploid, competitive growth PMID:16738548
- INP52: null, systematic mutation set PMID:21179023
- RNA1: null, heterozygous diploid, systematic mutation set PMID:14718172
- DEG1: null, systematic mutation set PMID:12482937
- POP2: null, systematic mutation set PMID:21978764
- DFP3: null, homozygous diploid, competitive growth, weak sensitivity, one relative fitness ratio below 0.92 PMID:12149442
- HTZ1: null, systematic mutation set PMID:21978764
- MGE1: reduction of function, systematic mutation set PMID:21978764
- PRP2: reduction of function, systematic mutation set PMID:21978764
- RRD1: null, homozygous diploid, competitive growth PMID:16738548; null, systematic mutation set PMID:21978764
- SGD1: reduction of function, systematic mutation set PMID:21978764
- KEI1: reduction of function, systematic mutation set PMID:21978764
- CTF18: null, classical genetics PMID:12912927; null, systematic mutation set PMID:12482937; null, classical genetics PMID:17636314; 1 more
- PSE1: reduction of function, systematic mutation set PMID:21978764; conditional, systematic mutation set PMID:23390603
- SCS7: null, homozygous diploid, competitive growth, weak sensitivity, one relative fitness ratio below 0.92 PMID:12149442; null, systematic mutation set PMID:21179023
- YLR177W: null, homozygous diploid, competitive growth PMID:16738548
- VPS73: null, homozygous diploid, competitive growth PMID:16738548
- MTC2: null, homozygous diploid, competitive growth, moderate sensitivity, one relative fitness ratio below 0.88 PMID:12149442; null, systematic mutation set PMID:21978764
- ALG13: reduction of function, systematic mutation set PMID:21978764
- YOR338W: null, homozygous diploid, competitive growth, high sensitivity, both relative fitness ratios below 0.88 PMID:12149442
- CSE2: null, systematic mutation set PMID:12482937; null, systematic mutation set PMID:21179023
- YGR122W: null, homozygous diploid, competitive growth, weak sensitivity, one relative fitness ratio below 0.92 PMID:12149442
- ENP1: reduction of function, systematic mutation set PMID:21978764
- FBA1 (fructose-bisphosphate aldolase FBA1): reduction of function, systematic mutation set PMID:21978764
- VMA11: null, systematic mutation set PMID:21978764
- VPS51: null, systematic mutation set PMID:21978764
- PSA1: reduction of function, systematic mutation set PMID:21978764
- CTT1: null, classical genetics PMID:28347693
- DAP1: null, classical genetics PMID:12684380; null, classical genetics PMID:15713626; null, homozygous diploid, competitive growth, moderate sensitivity, one relative fitness ratio below 0.88 PMID:12149442; 2 more
- ATP11: null, systematic mutation set PMID:21978764
- SAM35 (SAM complex subunit SAM35): reduction of function, systematic mutation set PMID:21978764
- GLY1: null, heterozygous diploid, systematic mutation set PMID:14718172; null, systematic mutation set PMID:21978764
- ADH1: null, systematic mutation set PMID:15469827
- XBP1: null, classical genetics PMID:21467995
- ACO2: null, systematic mutation set PMID:21978764
- RSM22: null, homozygous diploid, competitive growth, high sensitivity, both relative fitness ratios below 0.88 PMID:12149442
- MDM20: null, systematic mutation set PMID:21978764; null, classical genetics PMID:37331807
- YPL205C: null, systematic mutation set PMID:21978764
- ORM1 (sphingolipid homeostasis protein ORM1): null, systematic mutation set PMID:21978764
- MSH4: null, systematic mutation set PMID:21179023
- LSM1: null, systematic mutation set PMID:12482937; null, systematic mutation set PMID:21978764
- AAT2: null, systematic mutation set PMID:12482937
- PTC2: null, homozygous diploid, competitive growth PMID:16738548
- PMD1: null, systematic mutation set PMID:21978764
- YNL089C: null, systematic mutation set PMID:21978764
- ERG8 (phosphomevalonate kinase): reduction of function, systematic mutation set PMID:21978764
- STH1: reduction of function, systematic mutation set PMID:21978764; repressible, classical genetics, repressing conditions PMID:24674626
- ELO1: null, systematic mutation set PMID:21978764
- RPL32: reduction of function, systematic mutation set PMID:21978764
- LDB19: null, systematic mutation set PMID:21179023
- UBP3: reduction of function, classical genetics PMID:16997324
- TRP3: null, homozygous diploid, competitive growth, moderate sensitivity, one relative fitness ratio below 0.88 PMID:12149442; null, systematic mutation set PMID:21978764
- COA4: null, systematic mutation set PMID:12482937
- RKM3: null, systematic mutation set PMID:21978764
- EGD2: null, homozygous diploid, competitive growth, weak sensitivity, one relative fitness ratio below 0.92 PMID:12149442
- YIL001W: null, systematic mutation set PMID:21978764
- ASC1: null, systematic mutation set PMID:21179023
- SEN15: reduction of function, systematic mutation set PMID:21978764
- SHU2: null, classical genetics PMID:15654096; null, homozygous diploid, competitive growth, growth for 5 generations PMID:16121259; null, homozygous diploid, competitive growth PMID:16738548; 3 more
- TFG1: unspecified, classical genetics PMID:11003641; reduction of function, systematic mutation set PMID:21978764
- NOP15: reduction of function, systematic mutation set PMID:21978764; reduction of function, systematic mutation set PMID:23390603
- CLU1: null, homozygous diploid, competitive growth, weak sensitivity, one relative fitness ratio below 0.92 PMID:12149442
- LIP2: null, homozygous diploid, competitive growth, weak sensitivity, one relative fitness ratio below 0.92 PMID:12149442
- CDC6: conditional, systematic mutation set PMID:23390603
- SAE2: null, systematic mutation set PMID:12482937; null, homozygous diploid, competitive growth PMID:16738548; null, systematic mutation set PMID:21179023; 3 more
- RAS2 (Ras family GTPase RAS2): null, systematic mutation set PMID:21179023
- ZPR1: reduction of function, systematic mutation set PMID:21978764
- NOG1: conditional, systematic mutation set PMID:23390603
- GLC7: unspecified, classical genetics, hypersensitive; similar results obtained with glc7-129 (D137A, E138A) and gly7-132 (D165A, E166A, K1 PMID:19884341
- RLP24: reduction of function, systematic mutation set PMID:21978764
- BER1: null, homozygous diploid, competitive growth, weak sensitivity, one relative fitness ratio below 0.92 PMID:12149442
- YEL028W (uncharacterized protein): null, heterozygous diploid, systematic mutation set PMID:14718172
- MSA2: null, heterozygous diploid, systematic mutation set PMID:14718172
- ARP4 (Arp4p): conditional, classical genetics, permissive temperature (25°C) PMID:17395615; reduction of function, systematic mutation set PMID:21978764
- WSS1: null, classical genetics PMID:32130911
- ADE6: null, homozygous diploid, competitive growth, weak sensitivity, one relative fitness ratio below 0.92 PMID:12149442
- RCL1 (rRNA-processing endoribonuclease): reduction of function, systematic mutation set PMID:21978764
- NSE5: reduction of function, systematic mutation set PMID:21978764; reduction of function, systematic mutation set PMID:23390603
- SEN1: reduction of function, systematic mutation set PMID:21978764
- RVB1: reduction of function, systematic mutation set PMID:21978764
- FRE3: null, systematic mutation set PMID:21978764
- DUS3: null, homozygous diploid, competitive growth, weak sensitivity, one relative fitness ratio below 0.92 PMID:12149442
- YLL053C (uncharacterized protein): null, systematic mutation set PMID:21978764
- PPT1 (protein serine/threonine phosphatase): null, homozygous diploid, competitive growth, weak sensitivity, one relative fitness ratio below 0.92 PMID:12149442
- PSP2: null, systematic mutation set PMID:21179023
- NOC3: reduction of function, systematic mutation set PMID:21978764
- YPK3: null, systematic mutation set PMID:21978764
- IRC7 (cysteine-S-conjugate beta-lyase IRC7): null, heterozygous diploid, systematic mutation set PMID:14718172
- HUA2: null, homozygous diploid, competitive growth, moderate sensitivity, one relative fitness ratio below 0.88 PMID:12149442
- LSB1: null, homozygous diploid, competitive growth, moderate sensitivity, one relative fitness ratio below 0.88 PMID:12149442
- VTI1: reduction of function, systematic mutation set PMID:21978764
- SNF5: null, classical genetics PMID:16024655; null, classical genetics PMID:20190278

Phenotype: resistance to chemicals: decreased (methyl methanesulfonate)
Parent terms: is a resistance to chemicals: decreased
